Gene set: JHH1_LIVER
Species: Homo sapiens
Database: Harmonizome dataset CCLE Cell Line Proteomics
Description: Hepatocellular Carcinoma cell line (Cancer Cell Line Encyclopedia)
Link: https://depmap.org/portal/cell_line/JHH1_LIVER
Set type: cell line
Association: gene-cell line associations by differential expression of genes across cell lines
Measurement: protein expression by mass spectrometry

Genes (325):
STRIP2, CEP97, CSNK1G3, VTI1A, PARP16, CTIF, HEBP2, OCIAD2, PRPF38B, TIMMDC1, TOMM7, CEP63, RPS27L, HDAC6, GTF3C2, MLF1, RCAN3, CXXC5, CTPS1, COQ10B, ZNF445, WDR89, RPUSD2, SLC2A6, PHLDA1,
TCEAL3, CD70, NR2C2AP, IFRD1, TMEM248, BSCL2, STMN4, TSLIG3A, CMPK1, RILPL1, ZNF276, RPS26, SETD7, HNRNPAB, CDH4, MST1R, PDE1C, TPRKB, EFNB1, MAPRE3, RPP25, CPSF2, TPBG, SPAG5, FAM204A,
PMS2, TMEM126A, SHB, MZT2A, SLC23A2, MSL2, PSMG2, DYRK1A, CACNA1A, COL14A1, SEC16A, CCS, FOSL1, SLC19A1, RBBP6, RPSA, APOBEC3D, KSR1, NDUFS4, CEP131, ZCCHC9, AP1S1, TCOF1, TPM4, ETFDH,
FAM171A2, C1orf50, ZFHX4, PTGS2, ASXL1, HNRNPD, CREB1, RALB, CD109, GSTT1, NSD3, UFL1, ZNF827, CXorf38, IVL, HSD17B12, IPO13, DDX5, EHD4, PGAM1, SPECC1, HAX1, UVSSA, CDC50B, STMN2,
LYPLAL1, POMT1, MEAK7, LAMTOR2, TNPO1, TFR2, AMZ2, TAOK2, ABHD13, DHRS7B, RNPS1, SLC35F6, SKP1, TOMM5, PAPSS1, MARCHF6, TYK2, MOB4, POC1B, TCHP, ACOT13, RAB32, HNRNPC, CEND1, CMSS1,
AKR7A2, SPTBN2, PKP2, CEP57, KLHL36, BPTF, TBC1D8B, MICA, SEC23IP, GET4, TCAF1, PDHB, TAX1BP3, COX6C, HAUS8, CCT2, SPAG9, PTPRG, CFL1, PSME3IP1, PDE5A, SF3B5, DNAAF5, PPIL3, TRIM44,
SRCAP, APBB1IP, FBN2, LARP4B, MRPL16, ARL15, THAP4, EEF1D, MMP2, POLL, LIMD2, DTWD2, SNX4, NIF3L1, IGF2R, B3GLCT, UBQLN3, ETHE1, FLVCR1, PHAX, DUSP23, MYH2, CAST, SLC38A2, C18ORF21,
MTCH2, HSPB8, SYNJ1, SPIRE1, RNF7, POLDIP2, SP100, WBP2, MAGEA10, SAFB2, SLC66A2, BZW1, ZSWIM8, NCAPD2, PFKM, FIG4, DHRS9, HSD17B7, MGAM, SMARCA4, GLMP, HMGCL, CCDC106, MAP7D3, WRNIP1,
TDG, MAP3K3, IMPA1, MTMR2, APEH, LPCAT2, SLC35C1, TPMT, KNSTRN, ANK3, PUM3, LPGAT1, RBM45, PDPR, SPTAN1, KIF1A, CCDC126, FAM120A, NSUN7, ATF6B, WDR36, NKAP, MPC2, TWF1, ZZZ3,
AASS, CPAP, GTF3A, AMDHD2, MVK, COX15, PPHLN1, NUMB, ANKLE2, GDAP1, RIC8A, DMD, KRT6A, NUB1, DMAP1, DTX3L, TEAD3, MIOS, UBE2O, PHLPP1, ATG2B, DDX27, EIF2D, NAA30, STIM2,
FGFBP1, KLF10, FAM241B, PARK7, STRAP, SLC29A3, POLR1D, ANKRD31, RAD51, SMYD5, ADGRF1, HNRNPU, ADCY3, PRKAR1B, KIFC1, PPP5C, BCKDHB, SMC6, M6PR, AVL9, HDIP1, CUL1, SNRPA1, RRAGB, TRIM3,
ATP6V1F, CEP43, PPP1R12A, ILK, RAB8A, DCXR, SMS, MAP4, MTA1, TUSC3, TRIQK, CWC22, ASPM, BUD13, GAPDHS, SORBS2, SHARPIN, DHX8, PEX19, SEC11A, PRNP, POGLUT2, SPTLC1, LSM8, RPLP0,
TMEM185B, ZNF532, RBBP5, KMT2D, GMPS, CD33, LDAH, TAF10, RPS25, SLC12A2, CENPV, OTUD3, C6orf132, MOGS, CCDC124, PPDPF, PSMD7, HAUS6, LIMK1, RPS29, NSMCE4A, PFKFB3, AQP3, YEATS2, CHPF2
